# amyotrophic lateral sclerosis type 20

Organism: Danio rerio
Source: Alliance of Genome Resources disease annotations
Evidence codes: IEA electronic annotation

An amyotrophic lateral sclerosis with juvenile onset that has material basis in mutation in the HNRNPA1 gene on chromosome 12.

Associated genes (6):
- hnrnpa1a (heterogeneous nuclear ribonucleoprotein A1a): implicated via orthology, IEA based on HNRNPA1 (Hsa)
- hnrnpa1b (heterogeneous nuclear ribonucleoprotein A1b): implicated via orthology, IEA based on HNRNPA1 (Hsa)
- hnrnpaba (heterogeneous nuclear ribonucleoprotein A/Ba): implicated via orthology, IEA based on HRP1 (Sce)
- msi1b (musashi RNA binding protein 1b): implicated via orthology, IEA based on HRP1 (Sce)
- msi2a (musashi RNA-binding protein 2a): implicated via orthology, IEA based on HRP1 (Sce)
- msi2b (musashi RNA-binding protein 2b): implicated via orthology, IEA based on HRP1 (Sce)

Identifier: DOID:0060211
Synonyms: ALS20; amyotrophic lateral sclerosis 20
Parent terms: is a amyotrophic lateral sclerosis
